Organism: Mus musculus
Source: Mouse Genome Informatics, Mammalian Phenotype annotations of single-gene genotypes

Genes whose perturbation gives this phenotype (243):
- Mecp2: Mecp2<tm1Hzo>/Y PMID:12160743; Mecp2<tm1.1Jtc>/Y PMID:24283265
- Atp1a1: Atp1a1<Gt(OST31117)Lex>/Atp1a1<+>
- Tcf20: Tcf20<em1Jwji>/Tcf20<+> PMID:32510763
- Fshr: Fshr<tm1Saco>/Fshr<+> PMID:14502087
- Als2: Als2<tm1Cai>/Als2<tm1Cai> PMID:16107644
- Fgfbp3: Fgfbp3<tm1Tohe>/Fgfbp3<tm1Tohe> PMID:20851768
- Trip13: Trip13<tm1.1(KOMP)Vlcg>/Trip13<+>
- Ids: Ids<tm1Muen>/Y PMID:16505002
- Del(16Dgcr2-Hira)3Aam: Del(16Dgcr2-Hira)3Aam/+ PMID:18469815
- Cer1: Cer1<tm1Dgen>/Cer1<tm1Dgen>
- Npas4 (neuronal PAS domain protein 4): Npas4<tm1Meg>/Npas4<tm1Meg> PMID:18815592
- Ncbp2: Ncbp2<em1(IMPC)J>/Ncbp2<+>
- Akap11 (A kinase anchor protein 11): Akap11<tm1.2Jsco>/Akap11<tm1.2Jsco> PMID:27402760
- Kif4: Kif4<em1Noh>/Y PMID:36482480
- Plaur: Plaur<tm1Mlg>/Plaur<tm1Mlg> PMID:12533622
- Ftsj1: Ftsj1<tm1Tomik>/Y PMID:33771871
- Susd4: Susd4<tm1Lex>/Susd4<tm1Lex> PMID:32179479
- Slitrk1: Slitrk1<tm1Jaru>/Slitrk1<tm1Jaru> PMID:18794888
- B4galt5: B4galt5<Gt(OST202518)Lex>/B4galt5<+>
- Rnf13: Rnf13<tm1.1Xgao>/Rnf13<tm1.1Xgao> PMID:22890573
- Adnp: Adnp<em1Ant>/Adnp<+>
- Tmem35a: Tmem35a<tm1.1(KOMP)Vlcg>/Y PMID:27170659
- Npepps: Npepps<goku>/Npepps<goku> PMID:10407043
- Lep: Lep<tm1b(EUCOMM)Hmgu>/Lep<tm1b(EUCOMM)Hmgu>
- Kcnj11: Kcnj11<tm1Sse>/Kcnj11<tm1Sse> PMID:16530794
- Gabrd: Gabrd<tm1Geh>/Gabrd<tm1Geh> PMID:18667149
- Trpm2 (transient receptor potential cation channel, subfamily M, member 2): Trpm2<tm1Yamo>/Trpm2<tm1Yamo> PMID:26311765
- Adora1: Adora1<tm1Bbf>/Adora1<tm1Bbf> PMID:11470917
- Pitx3: Pitx3<eyl>/Pitx3<eyl> PMID:20033184
- Csf1r (colony stimulating factor 1 receptor): Csf1r<tm1Ers>/Csf1r<+> PMID:25497733
- Ddc: Ddc<tm1.1Nwlh>/Ddc<tm1.1Nwlh> PMID:23275025
- Fkbp5 (FK506 binding protein 5): Fkbp5<tm1Dvds>/Fkbp5<tm1Dvds> PMID:21935478
- Fosb: Fosb<tm2.1Yun>/Fosb<tm2.1Yun> PMID:21679928
- Bdnf: Bdnf<tm1Flee>/Bdnf<tm1Flee> PMID:17023662; Bdnf<tm1Par>/Bdnf<+> PMID:17023662
- Vcp (valosin containing protein): Vcp<tm1.1Hiok>/Vcp<+> PMID:34130995
- Clptm1: Clptm1<em1(IMPC)Tcp>/Clptm1<+>
- Ehmt1: Ehmt1<tm1Yshk>/Ehmt1<+> PMID:19896504; Ehmt1<tm1b(EUCOMM)Hmgu>/Ehmt1<+>
- Arid1b: Arid1b<em1Hzhu>/Arid1b<+> PMID:28695822; Arid1b<em1Iha>/Arid1b<+> PMID:28867767
- Idua: Idua<tm1Clk>/Idua<tm1Clk> PMID:18022143
- Lrrn1: Lrrn1<tm1Lex>/Lrrn1<tm1Lex>
- Neurod2: Neurod2<em1(IMPC)Hmgu>/Neurod2<em1(IMPC)Hmgu>
- Iqsec2: Iqsec2<em1Frk>/Y PMID:31978606
- Discn: Discn<em1Zhgp>/Discn<em1Zhgp> PMID:34552092
- Mapt: Mapt<tm1(Mecp2)Jae>/Mapt<tm1(Mecp2)Jae> PMID:22378884
- Hsd17b4: Hsd17b4<tm1Baes>/Hsd17b4<tm1Baes> PMID:23777740
- Slc12a5: Slc12a5<tm1Hsav>/Slc12a5<tm2Hsav> PMID:15813942
- Pdxp: Pdxp<tm1.2Ango>/Pdxp<tm1.2Ango> PMID:30327125
- Bmp6: Bmp6<em1(IMPC)Ccpcz>/Bmp6<em1(IMPC)Ccpcz>
- Crhbp: Crhbp<tm1Afs>/Crhbp<tm1Afs> PMID:10500222
- Hnrnpd: Hnrnpd<tm1b(KOMP)Wtsi>/Hnrnpd<+>
- Dao: Dao<tm1Ttsu>/Dao<tm1Ttsu> PMID:22837388
- Npy: Npy<tm1(cre)Tkar>/Npy<tm1(cre)Tkar> PMID:18616565
- Disc1: Disc1<m1H>/Disc1<m1H> PMID:26728762
- Rgs2: Rgs2<tm1Pngr>/Rgs2<tm1Pngr> PMID:11027316
- Lgals1: Lgals1<tm1Rob>/Lgals1<tm1Rob> PMID:23118208
- Rnf103: Rnf103<tm1.1Thg>/Rnf103<tm1.1Thg> PMID:18958194
- Cckbr: Cckbr<tm1Tom>/Cckbr<tm1Tom> PMID:12459512
- Tardbp: Tardbp<tm1.1Hiok>/Tardbp<+> PMID:34130995
- Shank2 (SH3 and multiple ankyrin repeat domains 2): Shank2<tm1.1Tmb>/Shank2<tm1.1Tmb> PMID:22699619; Shank2<tm1.1Tmb>/Shank2<+> PMID:22699619; Shank2<tm1Mgle>/Shank2<tm1Mgle> PMID:22699620
- Grn: Grn<tm1Mni>/Grn<tm1Mni> PMID:17764761; Grn<tm1.1Hiok>/Grn<+> PMID:34130995
- Ntan1: Ntan1<tm1Avar>/Ntan1<tm1Avar> PMID:10805755
- Nos1: Nos1<tm1Plh>/Nos1<tm1Plh> PMID:15158692
- Gabra2: Gabra2<em1(IMPC)H>/Gabra2<em1(IMPC)H>
- Myo7a: Myo7a<sh1>/Myo7a<sh1>
- Qrfp: Qrfp<tm1Stak>/Qrfp<tm1Stak> PMID:27835635
- Lnpep: Lnpep<tm1b(KOMP)Wtsi>/Lnpep<tm1b(KOMP)Wtsi>
- Cpeb3: Cpeb3<tm1.2Yshu>/Cpeb3<tm1.2Yshu> PMID:24155305
- Fev: Fev<tm1Esd>/Fev<tm1Esd> PMID:12546819
- Wt: Wt/Wt<+> PMID:13834122
- Cadps2: Cadps2<tm1Tfr>/Cadps2<tm1Tfr> PMID:17380209
- Tph2 (tryptophan hydroxylase 2): Tph2<tm1Mca>/Tph2<+> PMID:18212115; Tph2<tm1Mca>/Tph2<tm1Mca> PMID:18212115
- Dlgap3: Dlgap3<tm1Gfng>/Dlgap3<tm1Gfng> PMID:17713528
- Slitrk5: Slitrk5<tm2Vlcg>/Slitrk5<tm2Vlcg> PMID:20418887
- Eef1d: Eef1d<tm1.2Mkma>/Eef1d<tm1.2Mkma> PMID:30333725
- Emc10 (ER membrane protein complex subunit 10): Emc10<Gt(OST181617)Lex>/Emc10<Gt(OST181617)Lex>
- Snord116 (small nucleolar RNA, C/D box 116 cluster): Snord116<tm1.1Uta>/Snord116<+>
- Ca1: Car1<tm1.1Nju>/Car1<tm1.1Nju> PMID:37013604
- Ppara: Ppara<em1Tyrb>/Ppara<em1Tyrb> PMID:33279456
- Cyp19a1: Cyp19a1<tm1b(EUCOMM)Hmgu>/Cyp19a1<tm1b(EUCOMM)Hmgu>
- Folh1: Folh1<tm1Nle>/Folh1<tm1Nle> PMID:16190866
- Baiap3: Baiap3<tm1Smwk>/Baiap3<tm1Smwk> PMID:23698091
- Tmem43 (transmembrane protein 43): Tmem43<Gt(OST62799)Lex>/Tmem43<Gt(OST62799)Lex>
- Zfp462: Zfp462<Tn(pb-Act-RFP)1.090115023-HRAZhu>/Zfp462<+> PMID:27621227
- Gpr75: Gpr75<em1Tes>/Gpr75<em1Tes> PMID:36978267
- Drg2 (developmentally regulated GTP binding protein 2): Drg2<tm1Jgwp>/Drg2<tm1Jgwp> PMID:31861806
- Htr4 (5 hydroxytryptamine (serotonin) receptor 4): Htr4<tm1Comp>/Htr4<tm1Comp> PMID:14724239
- Trpc4ap: Trpc4ap<em1Cya>/Trpc4ap<em1Cya> PMID:30765221
- Ccdc141: Ccdc141<tm1.1Ygi>/Ccdc141<tm1.1Ygi> PMID:27737934
- Chd8: Chd8<tm2.1Kei>/Chd8<+> PMID:27602517; Chd8<tm1Kei>/Chd8<+> PMID:27602517
- Shank3: Shank3<tm2Gfng>/Shank3<tm2Gfng> PMID:21423165; Shank3<tm5.1Gfng>/Shank3<tm5.1Gfng> PMID:26886798; Shank3<tm3.1Gfng>/Shank3<tm3.1Gfng> PMID:26687841; 7 more
- Vim: Vim<tm1Cba>/Vim<tm1Cba> PMID:9888296
- Gria4: Gria4<tm1Yfkk>/Gria4<tm1Yfkk> PMID:20662939
- H2-K1: H2-K<bm1>/H2-K<bm1> PMID:10386391
- Htr1a: Htr1a<tm1Tct>/Htr1a<tm1Tct> PMID:9844013; Htr1a<tm1Tct>/Htr1a<+> PMID:9844013; Htr1a<tm1Toth>/Htr1a<tm1Toth> PMID:10751426; 4 more
- Cttnbp2: Cttnbp2<em1Yph>/Cttnbp2<em1Yph> PMID:32492416
- Alk: Alk<tm2.1Ics>/Alk<+> PMID:24811761
- Lzts1: Lzts1<tm1Kso>/Lzts1<tm1Kso> PMID:26490870
- Tm2d3: Tm2d3<em1(IMPC)J>/Tm2d3<+>
- Ncoa7: Ncoa7<em1Pelo>/Ncoa7<em1Pelo> PMID:33340069
- Cnr1: Cnr1<tm1Map>/Cnr1<tm1Map> PMID:11823890; Cnr1<tm2Ltz>/Cnr1<tm2Ltz> PMID:23785142
- Hdc (histidine decarboxylase): Hdc<tm1Nagy>/Hdc<tm1Nagy> PMID:16310870
- Chmp2b: Chmp2b<tm1.1Hiok>/Chmp2b<+> PMID:34130995
- Chrna4: Chrna4<tm1Dra>/Chrna4<tm1Dra> PMID:10964949; Chrna4<tm1Lst>/Chrna4<+> PMID:11226318
- Gtf2ird1: Gtf2ird1<Tg(Alb1-Myc)166.8Sst>/Gtf2ird1<Tg(Alb1-Myc)166.8Sst> PMID:22652393
- Kcnc2: Kcnc2<tm1Rudy>/Kcnc2<tm1Rudy> PMID:11124984
- Sez6l: Sez6l<tm1b(EUCOMM)Hmgu>/Sez6l<tm1b(EUCOMM)Hmgu>
- Dixdc1: Dixdc1<tm1Bnrc>/Dixdc1<tm1Bnrc> PMID:22832659
- Naglu: Naglu<tm1Efn>/Naglu<tm1Efn> PMID:10588735
- Vamp7: Vamp7<tm1.1Ics>/Y PMID:22323709
- Mov10: Mov10<Gt(IST13267G7)Tigm>/Mov10<+> PMID:28662698
- Crhr2: Crhr2<tm1Klee>/Crhr2<tm1Klee> PMID:10742108; Crhr2<tm1Jsp>/Crhr2<tm1Jsp> PMID:10742109; Crhr2<tm1Jsp>/Crhr2<+> PMID:10742109
- Rnf10: Rnf10<tm1b(KOMP)Wtsi>/Rnf10<tm1b(KOMP)Wtsi>
- Gabbr2: Gabbr2<tm1Bet>/Gabbr2<tm1Bet> PMID:15706241
- Hgsnat: Hgsnat<tm1a(EUCOMM)Wtsi>/Hgsnat<tm1a(EUCOMM)Wtsi> PMID:27491071
- Slc17a7: Slc17a7<tm1Bros>/Slc17a7<+> PMID:17241289
- Arhgef9: Arhgef9<tm1.1Betz>/Y PMID:17690689
- Nps: Nps<tm1.1Rkr>/Nps<tm1.1Rkr> PMID:28548278
- Sv2c: Sv2c<tm1Dda>/Sv2c<tm1Dda> PMID:23458503
- Fmr1 (fragile X messenger ribonucleoprotein 1): Fmr1<tm1Cgr>/Y PMID:19016890
- Kcnip3: Kcnip3<tm1Lex>/Kcnip3<tm1Lex> PMID:19223600
- Fcgr3: Fcgr3<tm1b(EUCOMM)Hmgu>/Fcgr3<tm1b(EUCOMM)Hmgu>
- Adarb2: Adarb2<tm1b(KOMP)Mbp>/Adarb2<tm1b(KOMP)Mbp> PMID:29719497
- Slc2a3: Slc2a3<Gt(XG611)Byg>/Slc2a3<+> PMID:18780771
- Pdlim4: Pdlim4<em1(IMPC)Ics>/Pdlim4<em1(IMPC)Ics>
- Nr1d2: Nr1d2<tm1.1Pbrc>/Nr1d2<tm1.1Pbrc> PMID:25536025
- Fam135a: Fam135a<em1(IMPC)Tcp>/Fam135a<em1(IMPC)Tcp>
- Gria1: Gria1<tm1Rsp>/Gria1<tm1Rsp> PMID:20699120
- Smc3: Smc3<tm1.2Toshi>/Smc3<+> PMID:28408410
- Nrxn2: Nrxn2<tm1Sud>/Nrxn2<tm1Sud> PMID:25423136
- Snap25: Snap25<tm1.1Bark>/Snap25<tm1.1Bark> PMID:19043548; Snap25<tm1Mtaka>/Snap25<tm1Mtaka> PMID:21949876
- Sppl3: Sppl3<Gt(OST279815)Lex>/Sppl3<Gt(OST279815)Lex> PMID:20562862
- Bhv31: Bhv31/Bhv31<+>
- Ucn: Ucn<tm1Klee>/Ucn<tm1Klee> PMID:12091910
- Dlk2: Dlk2<tm1.1Geno>/Dlk2<tm1.1Geno> PMID:28863347
- Dync1li1: Dync1li1<m1Emcf>/Dync1li1<m1Emcf> PMID:21471385
- Tafa3 (TAFA chemokine like family member 3): Tafa3<em1Hssh>/Tafa3<em1Hssh> PMID:29184127; Tafa3<em1Hssh>/Tafa3<+> PMID:29184127
- Mpst: Mpst<tm1.1Nori>/Mpst<tm1.1Nori> PMID:23759691
- Thra (thyroid hormone receptor alpha): Thra<tm3Ven>/Thra<+> PMID:16131613
- Crtc1: Crtc1<Gt(XK522)Byg>/Crtc1<Gt(XK522)Byg> PMID:22592058
- Penk: Penk<tm1Dwp>/Penk<tm1Dwp> PMID:11172058
- Pianp: Pianp<tm1d(KOMP)Wtsi>/Pianp<tm1d(KOMP)Wtsi> PMID:31511635
- Hrh3 (histamine receptor H3): Hrh3<tm1Twl>/Hrh3<tm1Twl> PMID:15078574
- Prg4: Prg4<em1(IMPC)Ccpcz>/Prg4<em1(IMPC)Ccpcz>
- Gbx1: Gbx1<tm1Mrh>/Gbx1<tm1Mrh> PMID:24010020; Gbx1<tm1b(KOMP)Wtsi>/Gbx1<tm1b(KOMP)Wtsi>
- Sipa1l1: Sipa1l1<tm1Taki>/Sipa1l1<tm1Taki> PMID:35121636
- mt-Atp8: mt-Atp8<m1> PMID:19037013
- Nrap: Nrap<em1(IMPC)J>/Nrap<em1(IMPC)J>
- Miga2: Miga2<tm1a(KOMP)Wtsi>/Miga2<tm1a(KOMP)Wtsi> PMID:31675497
- Hnrnph2: Hnrnph2<em2Jpat>/Y PMID:37463454
- Fabp7: Fabp7<tm1Owad>/Fabp7<tm1Owad> PMID:16882015
- Ric8a: Ric8a<tm1Aks>/Ric8a<+> PMID:16221497
- Dlg4: Dlg4<tm1.1Tdoi>/Dlg4<tm1.1Tdoi> PMID:23268962
- Tnf: Tnf<tm1Sek>/Tnf<tm1Sek> PMID:11063830
- Galr3: Galr3<tm1Lex>/Galr3<tm1Lex> PMID:24782539
- Gabrg2: Gabrg2<tm2Geh>/Gabrg2<tm2Geh> PMID:15850489
- Tmem74: Tmem74<em1Fehan>/Tmem74<em1Fehan> PMID:30886335
- Tmod2: Tmod2<tm1b(KOMP)Wtsi>/Tmod2<tm1b(KOMP)Wtsi>
- Nsf: Nsf<tm1Himat>/Nsf<+> PMID:34745222
- Kcnt1: Kcnt1<em1Pqt>/Kcnt1<em1Pqt> PMID:36173683
- Tafa2: Tafa2<em1Hssh>/Tafa2<em1Hssh> PMID:29339520; Tafa2<tm1Zgwg>/Tafa2<tm1Zgwg> PMID:30137205
- Arx: Arx<tm3Kki>/Y PMID:19605412; Arx<tm4Kki>/Y PMID:19605412; Arx<tm5Kki>/Y PMID:28602636; 1 more
- Mdk: Mdk<tm1Tmu>/Mdk<tm1Tmu> PMID:10096022
- Epm2aip1: Epm2aip1<Gt(BA0314)Wtsi>/Epm2aip1<Gt(BA0314)Wtsi> PMID:24142699
- Sgce: Sgce<Gt(148G1)Cmhd>/Sgce<+> PMID:27890709
- Ulk2: Ulk2<tm1Lex>/Ulk2<tm1Lex>
- Mras (muscle and microspikes RAS): Mras<em1(IMPC)H>/Mras<em1(IMPC)H>
- Csmd1: Csmd1<tm1Lex>/Csmd1<tm1Lex> PMID:24244513
- Crem: Crem<tm1.1Endo>/Crem<tm1.1Endo> PMID:18562617
- Wfs1: Wfs1<tm1Koks>/Wfs1<tm1Koks> PMID:19477223
- Adk (adenosine kinase): Adk<em1(IMPC)Ccpcz>/Adk<+>
- Scn8a: Scn8a<Clth>/Scn8a<Clth> PMID:19737145
- Efr3b: Efr3b<em1(IMPC)Mbp>/Efr3b<em1(IMPC)Mbp>
- Ttbk1 (tau tubulin kinase 1): Ttbk1<em1(IMPC)J>/Ttbk1<em1(IMPC)J>
- Ins2: Ins2<Akita>/Ins2<+> PMID:17334640
- Mc2r: Mc2r<tm1Dgen>/Mc2r<tm1Dgen>
- Ptma: Ptma<tm1.1Got>/Ptma<+> PMID:28122138
- Gpr26: Gpr26<tm1Zgwg>/Gpr26<tm1Zgwg> PMID:21924326
- Dclk3: Dclk3<tm1.2Geno>/Dclk3<tm1.2Geno> PMID:39908340
- Prdm8: Prdm8<em1(IMPC)Wtsi>/Prdm8<em1(IMPC)Wtsi>
- Kptn: Kptn<tm1a(EUCOMM)Wtsi>/Kptn<tm1a(EUCOMM)Wtsi> PMID:37437211
- Trhr: Trhr<tm1Hzg>/Trhr<tm1Hzg> PMID:17666589
- Rai1: Rai1<tm1Jrl>/Rai1<tm1Jrl> PMID:17517686
- Oprd1: Oprd1<tm1Kff>/Oprd1<tm1Kff> PMID:10835636
- Fhip1b: Fhip1b<em1(IMPC)Tcp>/Fhip1b<em1(IMPC)Tcp>
- Nt5dc1 (5'-nucleotidase domain containing 1): Nt5dc1<em1(IMPC)J>/Nt5dc1<em1(IMPC)J>
- Tent5a: Tent5a<em1(IMPC)Ccpcz>/Tent5a<em1(IMPC)Ccpcz>
- Gpr19: Gpr19<tm1Dgen>/Gpr19<tm1Dgen>
- Nenf: Nenf<tm1Mkga>/Nenf<tm1Mkga> PMID:24058337
- Gad2: Gad2<tm1Oba>/Gad2<tm1Oba> PMID:10814732; Gad2<tm1Oba>/Gad2<+> PMID:10814732; Gad2<tm1b(EUCOMM)Wtsi>/Gad2<tm1b(EUCOMM)Wtsi>
- Dcdc2a: Dcdc2a<tm1.2Jjlo>/Dcdc2a<tm1.2Jjlo> PMID:21883923
- Ctns: Ctns<tm1Antc>/Ctns<tm1Antc> PMID:12370309
- Shank1: Shank1<tm1Shng>/Shank1<tm1Shng> PMID:18272690
- Rnf180: Rnf180<tm1.1Jaru>/Rnf180<tm1.1Jaru> PMID:23926250
- Slc6a2: Slc6a2<tm1.1Mkh>/Slc6a2<+> PMID:23580201
- Dnajc30: Dnajc30<tm1(KOMP)Vlcg>/Dnajc30<tm1(KOMP)Vlcg> PMID:30318146
- Mas1: Mas1<tm1Bdr>/Mas1<tm1Bdr> PMID:9565612
- Adora2a: Adora2a<tm1Map>/Adora2a<tm1Map> PMID:9262401
- Gabbr1: Gabbr1<tm1Bet>/Gabbr1<tm1Bet> PMID:15321743
- Csmd3: Csmd3<em1Yawa>/Csmd3<em1Yawa> PMID:35245678
- Dpp9: Dpp9<tm1b(EUCOMM)Hmgu>/Dpp9<+>
- Mir592: Mir592<em1Jzhan>/Mir592<em1Jzhan> PMID:35365601
- Atp13a3: Atp13a3<em1(IMPC)J>/Atp13a3<em1(IMPC)J>
- Eif4a2: Eif4a2<em1(IMPC)J>/Eif4a2<em1(IMPC)J>
- Scn1a: Scn1a<tm1Wac>/Scn1a<+> PMID:22914087
- Rasd2: Rasd2<tm1Rdl>/Rasd2<tm1Rdl> PMID:15199135
- Nos3: Nos3<tm1Gdk>/Nos3<tm1Gdk> PMID:10964974
- Lepr: Lepr<tm1b(EUCOMM)Wtsi>/Lepr<tm1b(EUCOMM)Wtsi>
- Sstr2: Sstr2<tm1Rgs>/Sstr2<tm1Rgs> PMID:11029646
- Apoe: Apoe<tm1Unc>/Apoe<tm1Unc> PMID:15708438; Apoe<tm1Unc>/Apoe<tm1Unc> PMID:10684907
- Kif13a: Kif13a<tm1.1Noh>/Kif13a<tm1.1Noh> PMID:23438369
- Map6: Map6<tm1Job>/Map6<tm1Job> PMID:12231625
- Grm8: Grm8<tm1Duv>/Grm8<tm1Duv> PMID:16045496
- Efna5: Efna5<tm1b(EUCOMM)Wtsi>/Efna5<tm1b(EUCOMM)Wtsi>
- Bbs4: Bbs4<Gt1Nk>/Bbs4<Gt1Nk> PMID:16794820
- Dnajb2: Dnajb2<em1(IMPC)J>/Dnajb2<em1(IMPC)J>
- Il6: Il6<tm1Kopf>/Il6<tm1Kopf> PMID:19378383; Il6<tm1Kopf>/Il6<tm1Kopf> PMID:12946594
- Hdac4: Hdac4<em1Hcu>/Hdac4<+> PMID:27884425; Hdac4<em1Hcu>/Hdac4<em1Hcu> PMID:32153359
- Lpgat1: Lpgat1<em1(IMPC)J>/Lpgat1<em1(IMPC)J>
- Tbr1: Tbr1<tm1.1Csbd>/Tbr1<+> PMID:31680851
- Skap2: Skap2<Gt(VICTR20)21Lex>/Skap2<Gt(VICTR20)21Lex> PMID:24815314
- Esr2 (estrogen receptor 2 (beta)): Esr2<tm1Unc>/Esr2<tm1Unc> PMID:15642619; Esr2<tm1Mma>/Esr2<tm1Mma> PMID:11593044
- Lypd1: Lypd1<tm1.1Tmj>/Lypd1<tm1.1Tmj> PMID:19246390
- Gjb6: Gjb6<tm1Kwi>/Gjb6<tm1Kwi> PMID:12911759
- St3gal4: St3gal4<tm1.1Bsi>/St3gal4<tm1.1Bsi> PMID:25066807
- Tnnc1: Tnnc1<tm1.1Jrpi>/Tnnc1<tm1.1Jrpi> PMID:28235781
- Comt: Comt<tm1Kara>/Comt<tm1Kara> PMID:9707588
- Lrrc4b: Lrrc4b<em1(IMPC)J>/Lrrc4b<em1(IMPC)J>
- Nab2 (Ngfi-A binding protein 2): Nab2<tm1b(EUCOMM)Hmgu>/Nab2<tm1b(EUCOMM)Hmgu>
- Rnf187: Rnf187<em1(IMPC)J>/Rnf187<em1(IMPC)J>
- App: App<tm1Ck>/App<tm1Ck> PMID:22336193
- Slc25a12: Slc25a12<Gt(OST123999)Lex>/Slc25a12<Gt(OST123999)Lex> PMID:23216354
- Slc18a2: Slc18a2<tm2Kmo>/Slc18a2<tm2Kmo> PMID:19553450
- Gtf2i (general transcription factor II I): Gtf2i<tm1Vcam>/Gtf2i<+> PMID:20403157
- Snx15: Snx15<tm1.1(KOMP)Vlcg>/Snx15<tm1.1(KOMP)Vlcg>
- Atf7 (activating transcription factor 7): Atf7<tm1Sis>/Atf7<tm1Sis> PMID:19893493
- Nexmif: Nexmif<tm1(KOMP)Wtsi>/Y PMID:31704787
- Cbarp: Cbarp<tm2e.1(EUCOMM)Hmgu>/Cbarp<tm2e.1(EUCOMM)Hmgu>
- Elfn2: Elfn2<tm1(KOMP)Vlcg>/Elfn2<tm1(KOMP)Vlcg> PMID:31485013
- Atp1a2: Atp1a2<tm2Ling>/Atp1a2<+> PMID:17234593; Atp1a2<tm1.1Gica>/Atp1a2<+> PMID:21731499
- Prkn: Prkn<tm1Ccs>/Prkn<tm1Ccs> PMID:17883413
- Igf2bp1: Igf2bp1<Gt(OST33739)Lex>/Igf2bp1<Gt(OST33739)Lex>
- Nrros: Nrros<em1(IMPC)H>/Nrros<em1(IMPC)H>
- Grin3b: Grin3b<tm1Yaha>/Grin3b<tm1Yaha> PMID:17880385

Further genes annotated to more specific terms (63):
Hcn1 Myg1 Abi3bp Bltp1 Ppargc1a Atg2b Trappc9 Nlgn2 Cnot3 Epc2 Rims3 Kcnh5 Txndc11 Nlgn3 Kmo Stxbp1 Atat1 Chd6 Prss12 Son Rufy4 Slitrk2 Dhdds Drd1 Htt
Spred1 Slc6a3 Ophn1 Srr Pspc1 Atp1a3 Tbx1 Camk2a Trim46 Fnip1 Lrrc7 Cmya5 Tpgs2 Krtap9-3 Gnao1 Cplx2 Lrp5 Pepd Acvr2a Urb1 S100a10 Lrrtm1 L1cam Rsph9 Msantd2
Cacna1e Cpe Arid4b Src Supt16 Septin14 Cacna1c Arv1 Ntrk2 Wwox Gal3st1 Gatad2b Syce1

Phenotype: increased anxiety-related response
when compared to controls, subjects exhibit more responses thought to be indicative of anxiety in behavioral tests
Identifier: MP:0001363
Synonyms: elevated anxiety; increased anxiety
Parent terms: is a abnormal anxiety-related response
Child terms with annotated genes: increased thigmotaxis (123)
